COPI-coated vesicle
Canis lupus familiaris, Gene Ontology annotations

A vesicle with a coat formed of the COPI coat complex proteins. COPI-coated vesicles are found associated with Golgi membranes at steady state, are involved in Golgi to endoplasmic reticulum (retrograde) vesicle transport, and possibly also in intra-Golgi transport.

Identifier: GO:0030137
Parent terms: is a Golgi-associated vesicle; is a coated vesicle
Child terms with annotated genes: COPI-coated vesicle membrane (17)
Aspect: cellular component
Evidence codes: IBA biological aspect of ancestor; IDA direct assay; IEA electronic annotation

Genes annotated directly (2):
- LMAN2 (lectin, mannose binding 2): located in, IDA PMID:10444376
- TMED10 (transmembrane p24 trafficking protein 10): is active in, IBA

Genes annotated directly: located in, IEA (7):
- CIDEB (cell death inducing DFFA like effector b)
- COPA (COPI coat complex subunit alpha)
- COPB1 (COPI coat complex subunit beta 1)
- COPG2 (COPI coat complex subunit gamma 2)
- DIPK2A (divergent protein kinase domain 2A)
- LOC102156509 (cell death activator CIDE-B)
- VMA22 (vacuolar ATPase assembly factor VMA22)

Further genes annotated to more specific terms (13):
KDELR1 KDELR2 ARCN1 VMA12 COPZ2 SCYL1 KDELR3 TMED7 COPZ1 TMED3 COPB2 COPE COPG1
